Neonatal infection
Homo sapiens, DisGeNET, all sources

UMLS: C0854706
Class: Disease or Syndrome

Score below 0.1, mostly text-mined (17):
- IL6 (interleukin 6)
- CRP (C-reactive protein)
- FCGR1A (Fc gamma receptor Ia)
- CALCA (calcitonin related polypeptide alpha)
- CD14 (CD14 molecule)
- ATN1 (atrophin 1)
- IL4 (interleukin 4)
- IL4R (interleukin 4 receptor)
- LEP (leptin)
- MBL2 (mannose binding lectin 2)
- S100A12 (S100 calcium binding protein A12)
- TNF (tumor necrosis factor)
- UROD (uroporphyrinogen decarboxylase)
- ADIPOQ (adiponectin, C1Q and collagen domain containing)
- NOD1 (nucleotide binding oligomerization domain containing 1)
- CADM1 (cell adhesion molecule 1)
- NOD2 (nucleotide binding oligomerization domain containing 2)
